phospholipid biosynthetic process
Candida dubliniensis CD36, Gene Ontology annotations

The chemical reactions and pathways resulting in the formation of a phospholipid, a lipid containing phosphoric acid as a mono- or diester.

Identifier: GO:0008654
Synonyms: phospholipid anabolism; phospholipid biosynthesis; phospholipid formation; phospholipid synthesis
Parent terms: is a phospholipid metabolic process; is a lipid biosynthetic process; is a organophosphate biosynthetic process
Child terms with annotated genes: isopentenyl diphosphate biosynthetic process (2); glycerophospholipid biosynthetic process (14)
Aspect: biological process
Evidence codes: IEA electronic annotation

Genes annotated directly: acts upstream of or within, IEA (8):
PSD1, PSD2, CD36_72380, CHO1, CD36_44870, CD36_00110, SLC1, INO1

Further genes annotated to more specific terms (12):
- CD36_04900 (uncharacterized protein)
- CD36_53210 (uncharacterized protein)
- CD36_54810 (uncharacterized protein)
- CD36_80430 (uncharacterized protein)
- HAL21 (putative 3'(2'),5 bisphosphonucleoside 3'(2')-phosphohydrolase)
- HAL22 (Hal22p)
- HMG1 (hydroxymethylglutaryl-CoA reductase (NADPH))
- MVD (diphosphomevalonate decarboxylase)
- PLD1 (phospholipase D)
- PTH1 (putative phosphatidate cytidylyltransferase)
- SPT14 (phosphatidylinositol N-acetylglucosaminyltransferase)
- VPS34 (phosphatidylinositol 3-kinase)
